positive regulation of cAMP-dependent protein kinase activity
Homo sapiens, Gene Ontology annotations

Any process that activates or increases the frequency, rate or extent of cAMP-dependent protein kinase activity.

Identifier: GO:2000481
Synonyms: positive regulation of 3',5' cAMP-dependent protein kinase activity; positive regulation of 3',5'-cAMP-dependent protein kinase activity; positive regulation of adenosine 3',5'-cyclophosphate-dependent protein kinase activity; positive regulation of ATP:protein phosphotransferase (cAMP-dependent) activity; positive regulation of cAMP-dependent protein kinase, intrinsic catalyst activity; positive regulation of cyclic AMP-dependent protein kinase activity
Parent terms: is a positive regulation of protein serine/threonine kinase activity; is a regulation of cAMP-dependent protein kinase activity
Aspect: biological process
Evidence codes: IDA direct assay; IMP mutant phenotype

Genes annotated directly (2):
- RAPGEF2 (Rap guanine nucleotide exchange factor 2): involved in, IDA PMID:16272156
- SIRT1 (sirtuin 1): involved in, IMP PMID:18687677
